Gene list: STARD7-AS1
Species: Homo sapiens
Database: Enrichr library lncHUB lncRNA Co-Expression
Set type: genes whose expression correlates most with the named gene across public RNA-seq samples
Resource: https://amp.pharm.mssm.edu/lnchub/

Genes (100):
GCN1 DNAAF5 GTF3C2 ATG2A NCOR2 MED12 SCRIB ATXN2L ANAPC1 STARD7 POLR1A ZC3HAV1L PRR12 TMEM201 DPH2 NDOR1 RNF44 ZNF142 BRD4 ZNF696 TMEM185B ZNF574 DOT1L RPAP1 ZNF526
MNT AP5B1 ZNF746 PTBP1 CAD LRFN4 INCENP TSSK6 SAP130 HCFC1 INTS1 MFSD11 BICRA ZNF777 TMPPE CHCHD3 MDH2 SNRNP200 CLPB FBXL18 PTPN23 RBM14 PPARGC1B ZFP41 ADAT3
REPIN1 C9orf43 MROH8 GATAD2A HARBI1 FOXK1 F8A2 CTU1 PARS2 URB2 TAF4 ZNF628 PCNX3 MARS2 HASPIN ZBTB39 TGFBRAP1 CHERP CNNM3 FBRSL1 TBC1D31 DHX37 SETD1B POM121C PRRC2A
GNL3L USP42 MRPL4 TEX22 TNRC18 CYB5R5 ZFP64 KHSRP CASTOR2 ZNF771 PLK1 ZNF598 CS ZBTB45 FBXL14 RAVER1 CAPN15 SP2 CSNK2A3 CLSPN NOA1 RNASEH1 POM121 SETD1A TONSL
